microRNA set: CEACAM6
Species: Homo sapiens
Database: miEAA, miRTarBase mature

microRNAs (2):
hsa-miR-29a-3p, hsa-miR-423-5p
